# MPT_INCREASED_MAMMARY_GLAND_TUMOR_INCIDENCE

Organism: Mus musculus
Source: MSigDB 2026.2.Mm, tumour phenotype ontology

greater than the expected number of neoplasms in the mammary gland, usually in the form of a distinct mass, in a specific population in a given time period

Members (39):
Nf2, Hprt1, Cdkn2c, Gpx7, Fzr1, Becn1, Rnf8, Lzts1, Prdx1, Bap1, Pinx1, Frmd3, Mcm4, Met, S100a4, Men1, Helq, Nbn, Brca1, Trp53, Cav1, Tom1l2, Rint1, Msh2, Sirt2,
Mdm2, Apc, Stk3, Smarca4, Etv6, Actb, Brca2, Stat1, Tcf7, Fbxo4, Hras, Trim62, Pten, Dkc1

Exact source: MP:0010299
